Set: FYN
Species: Homo sapiens
Database: Harmonizome dataset Kinase Library Tyrosine Kinome Atlas
Description: FYN proto-oncogene, Src family tyrosine kinase. This gene is a member of the protein-tyrosine kinase oncogene family. It encodes a membrane-associated tyrosine kinase that has been implicated in the control of cell growth. The protein associates with the p85 subunit of phosphatidylinositol 3-kinase and interacts with the fyn-binding protein. Alternatively spliced transcript variants encoding distinct isoforms exist. [provided by RefSeq, Jul 2008] (NCBI Entrez Gene Database, 2534)
Set type: kinase
Association: substrate-kinase associations from high-thorughput and low-thoroughput phosphoproteomics data
Measurement: protein expression by mass spectrometry

Genes (100):
- MAGI1 (membrane associated guanylate kinase, WW and PDZ domain containing 1)
- GIMAP1 (GTPase, IMAP family member 1)
- GIMAP1-GIMAP5 (GIMAP1-GIMAP5 readthrough)
- ABCC2 (ATP binding cassette subfamily C member 2)
- F5 (coagulation factor V)
- CSNK2A2 (casein kinase 2 alpha 2)
- ARHGEF15 (Rho guanine nucleotide exchange factor 15)
- LSM14B (LSM family member 14B)
- VCP (valosin containing protein)
- FHIT (fragile histidine triad diadenosine triphosphatase)
- ARAP3 (ArfGAP with RhoGAP domain, ankyrin repeat and PH domain 3)
- LILRB1 (leukocyte immunoglobulin like receptor B1)
- ZCCHC3 (zinc finger CCHC-type containing 3)
- LOC102725035 (leukocyte immunoglobulin-like receptor subfamily B member 3)
- CHERP (calcium homeostasis endoplasmic reticulum protein)
- NYAP2 (neuronal tyrosine-phosphorylated phosphoinositide-3-kinase adaptor 2)
- RABGAP1L (RAB GTPase activating protein 1 like)
- DAPP1 (dual adaptor of phosphotyrosine and 3-phosphoinositides 1)
- GTF2E1 (general transcription factor IIE subunit 1)
- ANKRD26 (ankyrin repeat domain 26)
- TEX2 (testis expressed 2)
- MCC (MCC regulator of Wnt signaling pathway)
- DPH6 (diphthamine biosynthesis 6)
- CD300LB (CD300 molecule like family member b)
- GPR19 (G protein-coupled receptor 19)
- MS4A2 (membrane spanning 4-domains A2)
- MLEC (malectin)
- CKAP4 (cytoskeleton associated protein 4)
- KAT2B (lysine acetyltransferase 2B)
- SMG8 (SMG8 nonsense mediated mRNA decay factor)
- PDCD4 (programmed cell death 4)
- THEMIS2 (thymocyte selection associated family member 2)
- EPHA7 (EPH receptor A7)
- KAT2A (lysine acetyltransferase 2A)
- MTMR10 (myotubularin related protein 10)
- LANCL1 (LanC like glutathione S-transferase 1)
- PPBP (pro-platelet basic protein)
- SON (SON DNA and RNA binding protein)
- PAFAH1B1 (platelet activating factor acetylhydrolase 1b regulatory subunit 1)
- HAVCR2 (hepatitis A virus cellular receptor 2)
- AHCY (adenosylhomocysteinase)
- RGS14 (regulator of G protein signaling 14)
- ZNF512 (zinc finger protein 512)
- LYSMD2 (LysM domain containing 2)
- GUCY1B1 (guanylate cyclase 1 soluble subunit beta 1)
- LRBA (LPS responsive beige-like anchor protein)
- SHANK2 (SH3 and multiple ankyrin repeat domains 2)
- ZC3HAV1L (ZC3HAV1 like)
- MX2 (MX dynamin like GTPase 2)
- FAM20B (FAM20B glycosaminoglycan xylosylkinase)
- EXPH5 (exophilin 5)
- EPB41L5 (erythrocyte membrane protein band 4.1 like 5)
- TENT4A (terminal nucleotidyltransferase 4A)
- MTHFD1L (methylenetetrahydrofolate dehydrogenase (NADP+ dependent) 1 like)
- NACC1 (nucleus accumbens associated 1)
- PARD6B (par-6 family cell polarity regulator beta)
- PCYOX1 (prenylcysteine oxidase 1)
- CLEC12B (C-type lectin domain family 12 member B)
- UBE2E2 (ubiquitin conjugating enzyme E2 E2)
- UBE2E3 (ubiquitin conjugating enzyme E2 E3)
- LILRB2 (leukocyte immunoglobulin like receptor B2)
- UBE2E1 (ubiquitin conjugating enzyme E2 E1)
- FHOD1 (formin homology 2 domain containing 1)
- ARHGEF16 (Rho guanine nucleotide exchange factor 16)
- RRM1 (ribonucleotide reductase catalytic subunit M1)
- ACAP2 (ArfGAP with coiled-coil, ankyrin repeat and PH domains 2)
- ARHGEF2 (Rho/Rac guanine nucleotide exchange factor 2)
- SIPA1L1 (signal induced proliferation associated 1 like 1)
- ARRDC3 (arrestin domain containing 3)
- AP1AR (adaptor related protein complex 1 associated regulatory protein)
- ACOX1 (acyl-CoA oxidase 1)
- DPF2 (double PHD fingers 2)
- SPTLC2 (serine palmitoyltransferase long chain base subunit 2)
- HAVCR1 (hepatitis A virus cellular receptor 1)
- RGS10 (regulator of G protein signaling 10)
- RFTN1 (raftlin, lipid raft linker 1)
- PROM1 (prominin 1)
- PLCL2 (phospholipase C like 2)
- ACE2 (angiotensin converting enzyme 2)
- JUN (Jun proto-oncogene, AP-1 transcription factor subunit)
- AHSA1 (activator of HSP90 ATPase activity 1)
- ARHGEF40 (Rho guanine nucleotide exchange factor 40)
- FUBP3 (far upstream element binding protein 3)
- CHRM2 (cholinergic receptor muscarinic 2)
- PAG1 (phosphoprotein membrane anchor with glycosphingolipid microdomains 1)
- G3BP2 (G3BP stress granule assembly factor 2)
- FCRL6 (Fc receptor like 6)
- SH3GLB1 (SH3 domain containing GRB2 like, endophilin B1)
- CSTF2 (cleavage stimulation factor subunit 2)
- IPO9 (importin 9)
- VSTM4 (V-set and transmembrane domain containing 4)
- PILRA (paired immunoglobin like type 2 receptor alpha)
- RFC5 (replication factor C subunit 5)
- CEACAM3 (CEA cell adhesion molecule 3)
- EPB41 (erythrocyte membrane protein band 4.1)
- STING1 (stimulator of interferon response cGAMP interactor 1)
- PIK3AP1 (phosphoinositide-3-kinase adaptor protein 1)
- TAMALIN (trafficking regulator and scaffold protein tamalin)
- DAB1 (DAB adaptor protein 1)
- VAV2 (vav guanine nucleotide exchange factor 2)
